Set: CHONDROCYTE
Species: Homo sapiens
Database: Enrichr library ARCHS4 Tissues
Set type: genes most highly and specifically expressed in a cell line or tissue across uniformly processed public RNA-seq samples
Resource: http://amp.pharm.mssm.edu/archs4

Genes (2312):
FAM114A1, SPX, KCNIP3, BMP2KL, GDF5, HTR2B, KLHL29, PANX1, TAS2R6P, CLCF1, HMGN1P2, GSTT2B, RASL11A, GLIS1, EMILIN1, NDUFB4P1, DUXA, LAMA2, SAA1, ADGRF4, SUPT20HL1, TGFA, DEFB109D, RTN4RL1, FOSL1,
REP15, ACTRT3, AKR1C4, LRP1, RPSAP52, DIP2C-AS1, SLC16A4, CYP27A1, CALU, SCFD2, PCDHGA4, WFDC13, ADAM20P1, KCNJ12, CYP19A1, RTEL1P1, PGR, ZBED6, STON1, ZEB1, MTATP6P15, RELL1, RIMKLBP2, H2AC16, BHLHE41,
GMDS, NANOS2, PRDX3P4, CENPE, PTGS2, TMEM47, CBR3, CDH11, ARHGAP42, PON3, EFL1P1, FN1, GARIN1A, PRG4, MDFI, IQCF3, SVEP1, SERPINA1, PABPC4L, ADAM21, RPL38P3, AOC2, DAAM2, MTND2P24, ANKRD35,
GNG12, PCDHA6, FAM90A1, CMKLR1, RNF169, USP50, YBX1P3, LRP4, SPRED1, PSORS1C1, BMP2, NRG2, NDUFAF4P1, CTSL, TAS2R30, DSTN, ARHGAP31, TRIM29, FBXO30, PDE1C, IL6, BMS1P21, B3GALNT1, ADAMTS5, ZNF300,
COX6CP17, STC2, PAQR9, CYCSP2, OR5B12, RPS15AP10, MMP13, THY1, EDDM3CP, TCEA3, OR5BT1P, TBX4, GOLM1, SVIL2P, JAK2, SYDE1, HNRNPH1P1, ZNF805, ENDOD1, MEF2A, DNAH12, CSNK1G2P1, CGNL1, RFX8, H2AC11,
MTND6P32, MT1L, CCNJP2, MTCO2P15, H4C2, METTL25, CCDC89, CIMAP3, GPR151, TIMP3, SELE, ITPRIPL2, RPL13AP5, CTSO, PRDM6, JRKL, CRISPLD1, BTF3P6, KDELR3, ALMS1P1, ULBP1, COL6A3, FGF2, HMGN1P8, SPINK13,
DSE, MT2A, OLFML3, OR11M1P, MICU3, SLC22A3, FAT3, ANGPTL7, SCARA3, CSPG4P13, TRABD2B, MTMR11, BIVM-ERCC5, JAM3, SPR, PLCD3, LSM3P4, LRP11, SLC44A3, C1R, FTH1P25, SLC22A2, RPL31P20, AK3P3, APCDD1L,
OR2A20P, SYCP2, RBMX2P1, GOLGA8F, MTND4P32, GSTM5, GAS1, S100A16, RPL23AP70, ZKSCAN8P1, CDC50CP, SERPINB8, CSPG4, HNRNPA3P9, KNOP1P4, RPS29P22, THEM5, EPYC, FBN2, CTAGE14P, MED28P1, H3C15, KIF4A, MTCYBP32, METTL21AP1,
ALDH3A1, DDX4, GPC5, TAF7L, PSD3, ENO1P4, PTP4A2P2, HOXA7, KCNK5, HCFC2, PITX1, TMC3, PCOLCE, ITGB5, CD68, SPARC, SUMO2P8, FBXO39, PGAM1P9, STS, DNAH5, KRT17, STEAP3, RIMS1, TNFRSF12A,
CYTL1, HMGN1P7, H3-7, NDUFA8P1, ZNF229, SNX33, LOX, COL8A2, RPSAP6, EVC2, C1QTNF7, ZMAT4, MTAPP2, NFATC1, AHRR, FKBP10, MFSD1P1, INHBA, CYP7A1, SMOC2, TSPAN11, ARL9, CYBRD1, FAM13C, GXYLT2,
MTND3P23, CDC27P1, GAREM1, PHB1P12, PITPNM3, NANOGP5, TMEM14EP, RPL7L1P9, RPL24P8, FOLH1, COL10A1, HMGN2P5, NDUFAB1P1, GCNT1P1, C2CD4D, OR10A5, IGSF23, SPSB1, TBX5, NDUFB4P6, SCARF2, SPA17P1, A4GALT, DPRXP1, IMPG1,
ROS1, HNRNPRP1, KY, ZNF354C, PCDHGA12, MT1M, EGFLAM, KDM7A, IGFBP4, CFH, CPZ, MSRB3, PRRG1, MEGF6, NAP1L3, CCDC102A, HSPA8P19, CAP2, NIBAN2, PLSCR4, COL1A1, MMP2, CLIC6, THSD1, CA12,
PDGFRB, EXOC6B, SOHLH2, OR55B1P, SPESP1, AHNAK, BARX2, MEIS3P1, WTAPP1, OR1L4, VIT, SYNE1, SRPX2, KRT16, FDPSP3, ZNF367, HMGB1P23, HOXD10, DNAJC19P5, GABRB1, TGFBI, SUPT20HL2, ERG, P4HA3, CDY4P,
E2F7, ACTC1, RPS3P2, GJA6P, TAS2R20, XYLT1, MSMP, MED28P3, HOXC11, B4GALT2, SERPINA6, MEGF10, MARK2P8, PTP4A1P3, ANGPTL1, MRAP2, GDF5-AS1, C1QTNF3, TENT5A, NOTCH2, PHACTR2, RPL12P24, ANKRD18CP, COL6A2, GRB14,
SPATA1, ARHGAP29, CCDC150P1, DPP4, VANGL1, DAB2, STON1-GTF2A1L, DMRTA1, GPD2, FIBIN, HAS2, PDGFD, IFNWP2, ELL2P1, CIMAP1A, KCNMA1, ARSI, SUGCT, FANK1, CATSPER3, PRSS23, GALNT12, GSTT2, HOXC9, STARD13,
NEGR1, PCDHB4, PPIHP1, MTND5P15, NUDT11, FNDC4, HSPA8P15, ZNF648, SCRG1, PTPN13, NDUFB5P1, SULT1C3, ZCCHC24, CYP4X1, NDNF, RPL39P26, CTNNAL1, GOLGA6A, FAM180B, CSGALNACT1, ZNF132, RGS17P1, ST13P15, FAM47E-STBD1, LAMTOR3P2,
CASP12, MTCYBP28, ZNF572, PRKAG3, RPL7P17, GALNT8, PTPN21, ATP8A2P2, RIMBP3C, IL36B, IL26, FZD8, PCDHGA9, LAMB2, RPEP1, FAM180A, ARHGEF25, KIRREL1, MFGE8, SGCA, THBD, KRT8P9, PDLIM5, MESTP1, MTND6P18,
NTAN1P2, TTC12, GLYAT, COBLL1, RASSF8, COX7CP1, CLMP, ACKR4, MTCO2P19, PALM2AKAP2, OR2A13P, IL11, PTPN14, TTK, SELP, IRX5, RIPK4, IGFBP5, CRLF1, SOBP, CYCSP23, CARD10, MTCL3, POGLUT2, TICAM2,
SIX2, HMGB3P9, PXT1, CLDN18, CEP295NL, ADM, BNIP3P8, SAMD4A, NIFKP9, KLHL15, TBC1D12, FNDC3B, USP17L11, SPATA31F1, ARSJ, BHMT2, SNCG, SLC4A7, SH3RF2, HOXA11, AXIN2, TUBB8P1, CHI3L2, AKAP3, SPOCK1,
RPL7P12, SHISAL1, OR10A2, RPSAP70, NKX3-2, HOXA6, OR11H4, LIF, RPL35P6, SMCO3, PCDHGA7, CYCSP29, RLIMP1, PPP1R26P1, ROCK2, NTF3, TAF9BP2, PSG2, COL12A1, MKI67, SCOCP1, SPRY2, NRK, SNRPGP4, PLN,
RCN3, HOXA13, CDCA2, ADAM12, PROCR, ANKRD26P1, LCA5, SDC4, RPL36AP41, MEDAG, CST6, TOPORSLP, POSTN, S100A6, MYOCD, HOXA10, BMP6, MTATP6P11, CCN2, CSF1, SOD3, MAGEA11, UBE2Q2P16, H3C13, ATP6V1G1P2,
S100B, CDC42P4, SSX5, GPR176, SEMA3D, SALL4P7, FRMD6, MAML2, OSR1, KAZALD1, MTND5P2, AOX1, PRSS48, ARHGEF12, HNRNPA1P68, ARR3, CCPG1, CLEC3B, ROPN1, MRGPRX3, SPIRE1, PHACTR2P1, BZW1P2, PAICSP6, ZNF449,
RNF138P1, KATNAL2, RBMS3, SLC8A3, SGMS2, FOXD1, AJUBA, SSTR5, GLIPR1, SLC1A1, RHBDF1, TGFBR3, TPBG, ATP6V1G1P4, HAPLN3, TNFRSF10C, ALPK2, PROS1, PCDHGB7, PACSIN3, MTCYBP3, H4C8, RPS14P4, KBTBD11-OT1, USP17L7,
ZNF521, MYPN, PPM1AP1, ITGB6, ASPM, KCNQ5, PCDHGA3, CEP55, EBF3, COL21A1, COL9A1, GALNT13, KRT4, LDHAL6FP, ADAMTS9, JAG1, SEMA6D, FGF10, KIAA1217, DKK3, HNRNPLP1, UST, BCL2L2-PABPN1, MTCYBP7, ASAP2,
H2BC3, COMP, PPP1R14C, DNM1P51, ADGRG6, KLHL11, LMO7, PLOD2, STK32B, TWIST1, NEBL, NCAPGP1, DDX10P1, IFNWP19, DNAI3, MTCO3P11, BMPER, DNAAF11, FOXD4L5, NFASC, LY75-CD302, PCDHGC3, SLC9A9, SERPINA5, DNAJC1,
ELOVL4, RPL36AP33, PYGO1, KBTBD8, TMED11P, CHST2, CDSN, FSIP1, RPSAP16, OR7A19P, P3H2, RRH, PRICKLE2, HEPHL1, CLIC4, UBE2CP1, CMAHP, FBN1, KCNK1, TMEM171, COX6CP1, DYNC1I1, GDF15, SRGAP2D, DDX18P5,
ZXDA, DNAH6, UQCRBP1, FERMT1, NCR3LG1, IL6STP1, H2BC5, TLCD4-RWDD3, QRFP, MARK2P4, ATP5PBP5, ADAMTSL1, PABPC1P4, CREB5, PCDHGB3, HSPE1P28, PCDHB10, PDPN, MTARC2, AKAP12, CLCN4, STK26, MMP3, IL6ST, AQP7P1,
ATP6V1G1P6, SLC10A5, ENTPD7, H1-5, MYO1E, IFITM10, BICC1, DIP2C, ALDH1A3, ZFHX4, CILP2, SDK2, IL36R, SMARCA1, MTCO3P19, INHA, CNOT6LP1, MAB21L2, OR2D2, AGTR1, ECM2, MAP1LC3BP1, BNIP3P42, PPARGC1A, FOXI2,
RFPL4B, EML1, APLF, MRGPRF, TIMP4, AMOTL2, PTPRU, ZNF214, KCNQ3, CDKL4, ANKDD1B, GOLGA8O, FAT1, MTND4LP14, FOXQ1, PCDHGB4, TSPAN2, ITGAV, IL13RA2, SLC25A27, KLF9, CFAP53, PLPP1, NXPH3, APOBEC4,
MMP21, HIGD1AP9, GNRH1, PPIC, TAC4, EVA1A, DUTP7, LHX9, CAVIN3, NEXN, PLAU, SERPINA9, DZIP1L, MYOC, RNGTTP1, HMGB1P41, LAMB3, RND3, OR7M1P, TATDN1P1, ACTG1P3, CHPF, ATP6V0A4, HSPA8P4, CCDC110,
BTBD10P2, TGFBR1, RPL12P20, ERCC6L, IGFBP6, PRELP, CYP39A1, FBXO2, PFN1P2, DDAH1, RDH10, TXNDC8, PCDHB6, DIXDC1, MTCO1P8, ADIRF, HIGD1C, FAM186B, LHCGR, KRT75, HSPE1P26, TRAF1, MIPEPP1, RSU1P3, STEAP1B,
NCEH1, GPR88, ANKRD30BL, CTSK, CACNA2D3, OFD1P17, FAM43B, CD8B2, GFPT2, TAS2R8, PLEKHG4, CYTH3, IGFBP1, PCSK5, PCDHGC5, SGCD, ATP10A, MRPS10P1, PCDHB7, PI4K2B, PROSER2, CDR1, SULF2, PERP, ADAM20,
SPATA18, PLXDC2, GALNT5, MOCS1, CNTNAP3P5, MCC, FBXO32, NPR3, HSPD1P11, FABP5P5, NME5, TRIM47, TIPARP, RPS2P44, NAV2, HYDIN2, IL13RA1, PARP3, SLC2A3P4, SIPA1L2, PCDHB8, LAMA4, MELTF, ARHGEF28, RWDD4,
EPB41L2, ROR2, OGFOD1P1, KRT18P4, PIK3C2G, LRFN5, TSLP, HHIPL1, H1-2, ZNF727, TXNRD3, TFAP2D, ADAMTS6, CD109, YTHDF1P1, OR1L3, MUC7, VASN, PDE7B, DPRXP3, CKAP2L, POP1, BMS1P10, ENPP2, OVCH1,
ADAMTS2, LRRC15, PTH1R, PALMD, SH3RF3, HYAL1, POGLUT2P1, GOLGA2P4, ELOA3P, SPRY4, TGIF2P1, SLC8A1, CHST15, ZBTB41, VCAM1, GDF10, RMDN2, TCAF1P1, COL9A2, GNRHR, PHKA1P1, PHEX, ATP5F1AP10, PAPOLB, NRBF2P4,
MSANTD3, BEGAIN, HTRA3, KLHL41, SERPINA12, LRIG3, DDR2, CCDC7, HS3ST2, PCSK1, HOXC6, PTPN2P2, SEPTIN14P12, PARD3B, PDCD1LG2, TPM2, PAPPA2, SLC41A2, DUTP1, ESM1, PCNPP1, FAP, POPDC3, H2AC13, OR2AE1,
CDON, ZNF697, PKDREJ, CXCL2, ZNF860, BMAL2, PDC, BNIP3P26, TSNAX-DISC1, CYP26B1, HMGN1P12, PRRX1, RPL17P17, H2AC20, FOXC2, DSTNP1, ZPR1P1, ACKR3, MYO1B, OR5BK1P, H2BC17, ANGPTL4, MAOB, ERVFRD-3, MTCO1P55,
GPER1, CAB39L, SPOCD1, RPS20P31, TCP11L1, GLI3, B4GALNT3, CENPCP1, COPZ2, DST, DLX4, AXDND1, HMMR, DZIP1, OPN1SW, STK32A, PTX3, MAP2K4P1, FSTL1, SRP72P2, GLI2, CXCL1, DCAF13P3, CTBP2P8, SEPTIN10,
MYOF, BFSP1, TMPRSS11CP, SERBP1P6, ERVFRD-1, PRSS35, C1QL1, ZFP69B, TNPO1P1, RPL7L1P10, CYP1A1, SOX5, ENO1P3, LTBP2, RTKN, SPAG1, TMEM200A, EGR3, ZNF25, NTRK2, H3C2, COL15A1, ZNF33BP1, LYVE1, SLC39A14,
LUM, FNDC1, RCAN1, KRT80, SNED1, PXDN, EXT1, TYRO3P, ADORA1, LMNA, RGS8, CDC42EP3P1, COL11A2, ZBTB7C, NKX3-1, RGL1, LHFPL6, PAMR1, ADRA2A, ESR1, ZFY, ADAM9, SMIM14, POGLUT3, GOLGA6C,
NAT2, EDIL3, THBS2, MID2, OR6A2, PRSS37, ULK4, PIGFP2, ARMCX2, ATL3, FAM90A11, P3H3, KCNA4, MEOX2, SERPINA2, PLA2R1, AEBP1, RTL1, MFAP3L, TWIST2, IFT70B, PTHLH, TVP23CP1, PID1, SLC47A1P1,
DGKI, CSNK2A3, TAS2R50, STBD1, SACS, OR7E59P, SULT1C5P, FAT4, MIX23P3, SCAND3P1, DIRC1, CDC42EP5, PDGFRA, KRT18P5, ULK4P1, OR2S2, THAP12P7, OR8T1P, OR7A17, DNAH10, CAV1, KRR1P1, LURAP1L, TSEN15P2, PXDC1,
SAMM50P1, NUP210L, BMS1P7, OR2C3, BRD7P4, BNC2, PTPRG, CDKN2B, CGREF1, RPS26P4, FBLN2, MTND2P26, FAM90A24, DNMBP, LNP1, SIRPA, RIMKLBP1, ICAM1, MATN2, NAP1L4P1, SCN2A, RNASE4, RPL26P9, THAP10, GCOM1,
YAP1, HMGN1P10, CCDC158, PTPRM, ITPKC, SLC66A1LP, ROM1, HHAT, CCDC148, BOK, NPHP3-ACAD11, TAS2R3, MTCO1P28, VEGFC, HSPG2, ACADL, NFIX, REM1, S100A3, SRP68P3, POLHP1, DEFB109B, OR2A42, ANKRD50, SOX8,
CDKN1A, DDX3P1, PGBP, METTL24, RARG, RPL23AP64, PCBP2P1, BGN, SYNC, HMGB4, ZNF491, BNC1, PDLIM4, CYP4A22, FZD6, CSMD2, RERG, MYO5B, CLDN20, ZNF469, OR2A1, VN1R108P, OSGIN2, CSPG4P10, FBXL13,
MDFIC, SMOC1, VEPH1, TLCD1, MDGA1, MYRIP, ITGBL1, DEPDC7, GALNT15, MARVELD1, IL33R, BDKRB1, TRPC1, CRTAC1, MTATP6P19, OAF, MTMR7, WSCD2, ATP5MKP1, ZNF407, OTUD4P1, TBC1D19, PKD1P5, ZNF680P1, MTCO3P15,
BAMBI, DPY19L1P2, LBP, PCDHGB1, MINAR1, OLFML2B, HMGN1P24, H3C11, ROCK1P1, LOXL1, AHNAK2, OR2D3, ATOH8, TAC1, SSX13P, BNIP3P40, NDUFB1P2, HOXC4, FAM169BP, PLEKHH2, BAG2, MTND2P2, SLC25A43, BPGM, ZRSR2P1,
GCNT7, UAP1, BTN2A3P, ZNF112, HSPB2, SEPTIN10P1, DPPA2P1, PCDHB14, MIA, FMO4, KCNA1, PDGFC, CYP24A1, GEM, MSH4, UGDH, ENKUR, CILP, RPS3AP2, ACVR1, DOK5, RANBP3L, CACYBPP1, SEMA3E, RAB11FIP5,
WNT16, WNT5A, MTND1P32, PDE5A, ANOS1, MARK3P1, EPB41L4B, RPL23AP32, GDF6, PCDHGB2, MCOLN3, ELN, LATS2, CNOT12, RPS4XP5, ZP3RP, KRTAP1-5, LIMA1, CNTF, RPS6KA2, GCLM, CCDC3, TMTC1, NTNG2, TNRC18P1,
ZNF415P1, MTND3P22, MAMDC2, CCDC39, NRN1, CCN3, HSPE1P13, RARS1P1, BTBD8, PFN4, IER3, NCAPG, ERCC6, RAET1G, CMKLR2, SHLD2P2, SERPINE3, SRMP2, SPAG6, TBC1D2, GYPA, PGAM1P10, TAS2R63P, FGFRL1, OGN,
ASAH2, GAS6, IRAK2, RCVRN, TUBAP4, OR5B21, SIX4, HDAC1P1, ASAP3, FGF7, MMP10, PDIA5, EFEMP2, CDR2, DLX5, COL3A1, PDE1A, CNRIP1, IL34, HMGN2P28, HMGB1P21, SLC2A3P2, OLFM1, WWC2, SETD7,
METTL15P1, THBS1, TMEM247, COL6A6, RAB23, F8, HOXD4, CSGALNACT2, GPR75, POLR3DP1, CFAP43, RPL7P14, CD8B, HMGB3P14, ARHGAP10, NRSN1, SORBS2, GPX3, CDO1, PLA2G2A, RPL23AP50, KRT18P60, LAP3P1, LPAR1, SERPINA3,
SMG1P6, CCNO, FKBP7, TEAD1, TAS2R31, ATP5PDP4, SUSD5, ENPP1, CPEB2, OR7E2P, SEMA3A, DDO, RPL9P29, PRR13P1, ENO4, MAP7D3, ZBTB45P2, MTND1P8, PLEKHA4, BTC, FGF1, CFL1P3, ASPN, RPS16P5, MTCO2P11,
COXFA4L2, BLID, ATP1B1P1, SLC25A2, EBAG9P1, MTND4LP7, FGFR2, NXPE2, TM4SF1, IRX6, ARHGEF34P, LNX1, PTGIS, CLDN23, MYH16, PLA2G4A, MTCO1P1, TMPRSS11D, SMAD6, FHIP1A, C1S, GCSAM, GULP1, TAS2R13, CNTNAP3P1,
IKBIP, G0S2, BMS1P11, AGR2, COL11A1, DCHS2, SPAG17, FTH1P24, TMED7-TICAM2, SLC35G6, FGF18, LIFR, TCEA1P4, FZD9, OR7E13P, TGFB2, C1QTNF1, SHISA3, MUSK, HSFY3P, TIAM2, CDH19, BMP4, CCND1, RPL12P29,
OSR2, SETP21, P4HA1, GLP2R, PABPC5, FZD1, ROPN1B, ANKRD18EP, ITGA11, PDGFRL, PARVA, RHOQP2, SLC2A3P1, MTND4P14, AVEN, GLDN, RRAS2, RGSL1, OR5BA1P, PRKG1, ANXA2P2, NXPE4, ISM1, AKR1E2, ATP8B1,
PDK3, IPO8P1, RCAN2, HECTD2, IL1R1, C1QTNF8, FLG, TSPYL6, RGPD3, CCDC83, SLC22A15, INVS, GPR156, SNX9, MTND2P5, VPS26BP1, HSPB8, JCAD, TRPS1, SERP2, OR5C1, CYP3A7, SOD2, GPR68, ZNF883,
PRDX2P3, ARHGAP24, PCDHB12, CCL20, KCNK2, NLGN4Y, KCNK15, NTN1, ANKRD31, H2BC18, HTR1DP1, NXPE1, NUDT4B, FOXD2, BMS1P22, PTPDC1, ECM1, SCGB2B3P, MALL, POPDC1, SOCS6, UNC5C, EPHA2, DEFB122, UBTD2,
VSIG8, GYPE, SSC5D, PHETA2, PHB1P2, TAS2R19, ITIH6, MTCO1P11, RAB40A, BDNF, NEK11, RPL23AP40, ENPP7P4, FGF14, PLCD1, RRAD, CXCL8, ALG1L2, TLL1, OR2A3P, BBOF1, IL36G, GDI2P2, ANXA1, TMEM217,
KIF7, H2BC4, GTF3AP1, C1GALT1P1, HMGB3P10, SHISA4, RNF133, CHIAP1, RHOBTB3, IFNW1, TDRD9, NPR2, ITGB3, ABCA10, NSFP1, TIMM9P2, SMTN, KRT8P46, CTAGE6, EGFR, IL17D, UBE2FP1, RGPD2, RAB7B, MRC2,
IL17RB, ZNF503, DGKG, ITPR3, RFLNA, CLU, RBM17P4, SUCLG2P4, MITF, BEND6, ASPH, KLHL13, H2AC12, KATNBL1P3, TLCD3A, IQGAP3, CHIC1, MTND1P36, H1-9P, DDX18P1, CAVIN1, TMPPE, DNM1P47, HSPE1P25, TEX101,
TXNP6, OR2A7, SLC38A11, GARIN1B, ERRFI1, EBF1, CD276, LOXL4, HSPB6, CAMSAP2, CALHM2, ADH6, PRR16, TACR1, FAM43A, GBE1, ADAMTS1, C1QTNF5, FABP3, ITGA10, H2AC21, NECTIN3, PDE6C, SOCS5, SUMO2P14,
BARX1, GSC, DEPDC1, MTND1P3, CSN1S1, SPTLC3, TPM3P7, PTPN20, S100A13, COL16A1, GARIN6, NDP, TMEM100, MEGF11, PCDHGA2, MTCO3P39, NFATC2, CTHRC1, CATSPERT, DMP1, PCDHB18P, BOC, ARHGEF33, CCN1, SNRPGP18,
WNT5B, SHOX2, NKAPL, ARHGAP20, ABTB2, LLPHP2, LRRC66, EGLN1P1, H4C13, AACSP1, LGALS9DP, LDHAL6B, SOCS5P4, MAMLD1, RSPO2, SNX25, LGR4, MKRN5P, RPA4, MKX, PRUNE2, NDUFAF4P4, CRYAB, HSF2BP, GOLGA6B,
FMOD, BACE2, ADGB, GREM1, IMPA1P1, KCTD9P5, LTBP1, CP, HR, IL36RN, TNFSF18, ZNF460, DDX43, TTC3P1, DCN, RACGAP1, FRMD7, SNX7, KRT18P37, RPS12P5, CRYZP1, RAI14, ERLEC1P1, SPAM1, CYP2U1,
NLGN1, TATDN2P2, OR2AO1P, IL7, PLEKHN1, HMCN1, DNAJC19P7, CYGB, LYNX1, HMGN1P3, EGLN3P1, AURKAP1, DIO3, NFATC4, OR9A3P, MTND5P14, OR7E26P, ATP10D, AGKP1, RALGAPA1P1, MLF2, DOCK1, SLC68A2P, HTATSF1P2, ZSCAN20,
IGFL3, GLIS3, SAP30, H2AC19, NR4A3, ZNF728, OR13D3P, RAF1P1, H4C4, FAM90A2P, SAMD9, HBEGF, ANKAR, SDAD1P1, ARMCX1, EIF4A2P2, UBE2V2P4, LGR5, TFCP2L1, SHB, SIX1, NBL1, PIEZO2, ACSL4, KRTAP2-3,
DHX8, ISLR, AMD1P1, DNASE1L1, GPC6, SASH1, DMRTC2, GPR79P, RGN, SYF2P2, LAYN, TNXB, PCDHGB9P, SBSN, MTND4P15, FOXC1, RPS20P4, PPP1R3C, ATP8B2, ZPLD1, H2AC17, MXRA8, HNRNPA1P29, TRPV4, ARHGEF35,
KRTAP3-1, P4HA2, H2BP1, TRHR, CCN4, KPNA7, SULF1, CXCL6, ZNF75BP, HADHAP1, IFNA13, SLC9C1, RPTN, DUSP5P1, AMOTL1, KRT18P19, B3GNT9, PLPP3, PIGCP1, IL31RA, MOGAT1, AKR1C2, RPL21P23, SETP6, CFB,
OSMR, ZNF560, NHS, DYRK3, NNMT, PHKA1, MAN1A1, RBPMS2P1, FST, PLCG2, MXRA5, SPSB4, HAS3, SAMD9L, TCEA1P2, CLDN14, CYP2F2P, ZNF300P1, SH2D5, EFCAB9, PMP22, SDC2, ULBP2, MYO1C, DYNC2H1,
MAPK6P3, GPX8, TNFRSF10D, RPL12P31, PAPPA, STEAP1, CYP51A1P3, LOXL3, MGARP, SMIM10, TAS2R5, PSMA6P1, KCNH1, HDX, CYS1, IFT70A, FABP4, IGFBP3, TMCO5A, EFS, SLC10A1, SLC39A6, ZNF484, MTCO3P29, SMARCE1P1,
MMP12, USP12, IQUB, PCDHB5, SEPTIN7P1, TPRG1, FGFBP2, DEFB1, HOXC5, GBP3, MT1E, GNA14, RGS22, HEG1, CHSY3, H2AC14, PCOLCE2, EDA2R, LACC1, H2BC14, DPY19L1, BMS1P3, PES1P2, CRYBG3, EFL1,
PRKAR1AP1, TAS2R14, FRZB, CCDC80, IGSF10, COL4A2, BCAT1, EIF1AXP2, OR13D1, GRIA3, MEMO1P1, CADPS2, COL2A1, SETP12, MTCL1, TFPI2, EVA1B, HAND2, ZNF385B, KCTD4, METTL21C, CRIPTOP6, PRH2, NUDT19P5, CAPN6,
PKN3, TMEM26, OR7A5, GOLGA8CP, TAS2R15P, PKP1, TAS2R46, PLEC, CUBNP3, SLC22A4, SLC10A5P1, H1-1, DDX60, ABI3BP, RPS27P16, TACR2, PAPSS2, EPS8L2, MRPL35P3, SMCO2, TNFAIP6, UBE2D3P3, CYCSP24, ENAH, JTBP1,
PENK, OR52B6, HSD11B1, GJA1P1, SLC5A3, EVC, MMP1, COL5A1, ANTXR1, MMP14, USP17L2, ME1, PLK2, DRC11, CSPG4P11, LARP6, RNF152P1, AKR1C1, PTGER2, ABCA12, CACHD1, SH3D19, VDAC2P1, DCHS1, DDIT4L,
EHD2, NQO1, POU5F1P5, NGEF, ZNF385D, LAMC1, RAP1BP1, SEMA3C, GALNT1, RHOQP3, KLF5, NDUFB11P1, SYNJ2, BAAT, SNAI2, BEND7P1, TWSG1, MATN3, AK3P5, OSBPL10, KLF4, CLCA2, KCNS2, LRGUK, PMS2P6,
RAB5CP1, GPR135, FAM204CP, IFNE, COL14A1, TAF9BP1, PCDHGC4, TLR3, LRRC37A15P, CCDC144CP, DPT, KCTD9, CYP7B1, HAPLN1, FKTN, CRIM1, FAM218A, CPA4, RNASE8, CPED1, TPD52L1, BTBD18, HIVEP2, DIAPH3, OSBPL5,
VWA5A, KRT8P47, LTV1P1, IGSF5, CDKN3, PWWP2AP1, SSPN, DLX3, BRINP1, GTF3AP2, FAS, RAD51AP1P1, H4C11, TCF3P1, APOD, RPS20P20, POLR2D, SFRP4, GALNT18, RPL5P13, HSPE1P19, TCEAL6, UBASH3B, HOXC10, H3C14,
RBPMSLP, COL9A3, TRAM1L1, RPL39P6, DUSP14, PCDH18, PATE1, ADCY4, ZBTB47, FAM149A, EIF2AK3, RIMBP3B, HRNR, GLT8D2, TNFSF9, RSPO3, PLS3, H2AC4, PSMD10P1, FOXL1, ITGA1, FAM133A, RETREG1, LYARP1, PCDHGB8P,
KLRA1P, SLC25A14P1, RBM22P4, MAP1A, MYL1, CHST3, ATP6V0E1P1, FAM133CP, C1GALT1C1L, LY6K, DIO2, DEUP1, ZFYVE9, KANK1, SYNM, FREM3, SSXP10, RAPH1, ZNF658B, MOXD1, PDZRN3, MBL1P, H3C1, MLLT10P1, ZNF587P1,
MYO1D, EPAS1, GABRA4, B3GLCT, XG, GORAB, SOX6, BBS12, LRRTM2, NDRG1, GOLGA8Q, GHSR, SLC7A11, HTR5BP, CDC50B, GALNT2, PTGFR, GAPDHP49, MYO1H, ZDHHC4P1, EIF4BP2, ARHGAP23, RYKP1, EPDR1, CEMIP,
BMS1P17, NPM1P26, YAP1P1, RHOD, PPP2R3A, KIF24, EGF, CEP85L, FNTAP2, VN2R17P, STK38L, HLA-DPB2, TRAM2, CCNYL1, CCN6, PTGES, SLC35G1, EEF1DP3, DDX43P1, KRT18P62, PVR, COL1A2, IQCH, POF1B, TAS2R43,
RAD17P2, DKK1, MTND1P11, HOXD8, C9, TNC, SNAPC1, H3C8, H3C3, AMTN, CFAP58, RAI2, NPM1P40, COX5BP2, TIMM9P1, RGS20, NGF, BNIP3P25, MCIDAS, USP17L4, CFHR3, UBE2V1P1, RECK, SLC2A12, SDC1,
IGIP, CBX5P1, TRPC5, TMX2P1, WWTR1, NUDT4P2, MINPP1, FAM20C, ZFP28, RNF148, CHIAP3, LRRN4CL, ADAMTS3, GPRC5D, OR1K1, DDI2, MTND5P26, GJD3, GLRB, TBX15, PTPRQ, ZNF782, MYL6P4, MET, H2BC13,
LMO7DN, REC114, NPM1P30, GOLGA8H, THUMPD3P1, LRTM3, IRS1, MGP, DNAJC25, S100A1, INMT-MINDY4, SMLR1, PPP4R4, SWT1, QRSL1P3, TPST1, XBP1P1, EFCAB13, PLXNA4, SNRPGP3, ATG12P2, COLGALT2, BDKRB2, AIG1P1, PDPK2P,
TMEM255B, PATE3, KIF20A, ULBP3, UPF3AP3, GPR21, SERPINE2, H2BC10, NLRP10, PPP1R8P1, NEK10, ELL2, HOXC8, KRT18P31, ANGPTL3, ADRB2, TEX26, SERPINE1, COL6A1, CYP1B1, FSBP, CALR, UHRF2P1, PRRX2, ABCA4,
MYBL1, SLC25A39P1, EID3, PCDHGB5, CAV2, LINC00431, RPS3AP42, RPL31P58, RAMP1, SEC14L2, FABP7P1, MTND5P5, NT5C1B, PTPN20CP, TBCAP2, CDKN2C, GALNT4, RPS26P21, OMD, NID2, SLC2A10, FKBP9, CACNA2D1, GPC1, ANLN,
CSDC2, PBK, PKNOX2, TGFB3, STC1, OR10AD1, SLC9B2, CDK14, FBXW10B, ALDH1A2, ST13P11, CPXM2, CHRFAM7A, IFNA1, SEC16B, HHIPL2, SLPI, INSYN2A, KLF3P1, IMMP1LP1, FERD3L, TMEM54, SLC35G5, FAM3C2P, BMS1P8,
HOXD3, FBXL7, FAM228A, PCDHGA11, TLN2, RAET1L, GJA1, PPFIBP1, ROR1, CRYBA1, H3C10, SRPX, POC1B-GALNT4, ADTRP, ALDH1L2, KIAA1755, NIP7P3, OXCT2P1, RPL34P21, TPM1, HSBP1P1, RSL24D1P8, HMGN1P18, CCDC85A, ERFE,
ANGPTL5, CPS1, CCL2, RPL35P3, SAMD15, EIF5A2P1, ACAN, RPS20P15, CMYA5, OR10AE1P, SH2D4A, UBE2CP3, HTRA1, NLRP3P1, EFEMP1, SMO, HOXD9, ANKRD26P4, RARB, USH2A, MTATP6P16, TBX18, KITLG, FERMT2, S100A2,
CLVS2, EMP1, SNX18P3, FCF1P5, H2BC11, H4C1, POLR2KP1, SRXN1, CTAGE4, KCNT2, BAIAP2L1, PDCD6IPP1, RHOQ, LSM12P1, CCL7, LY96, LHFPL2, TAS2R64P, NAP1L2, CTAGE8, CHI3L1, IBSP, COL5A2, ASS1, RGPD8,
PLAC9, PDZD9, RPL23AP72, NOTCH2NLA, ITGA5, ANKRD61, MTND5P28, LVRN, ADGRG4, EPS8, RTL3, CALD1, THBS3, PDSS1P1, UACA, SLC7A2, SPRED2, ZC3H12C, EPHA5, NT5E, ANGPTL2, RANP3, CREB3L1, TNFRSF11B, KRABD1,
HMOX1, BUD13P1, METRNL, ZNF699, YY2, OR6L2P, FAM163A, PIWIL4, HSPB7, GPR52, TMEM117, EPGN
